HSPD1P11 (Homo sapiens): relations recorded in curated interaction databases

HSPD1P11 interacts with TRIM25 (BioGRID) [PMID 29117863].